# keratoconjunctivitis

Organism: Homo sapiens
Source: Alliance of Genome Resources disease annotations
Evidence codes: IEP expression pattern

Simultaneous inflammation of the cornea and conjunctiva.

Associated genes (3):
- TLR2 (toll like receptor 2): marker, IEP PMID:15875531
- MUC16 (mucin 16, cell surface associated): marker, IEP PMID:18782111
- MUC5AC (mucin 5AC, oligomeric mucus/gel-forming): marker, IEP PMID:18782111

Further genes annotated to more specific terms (3):
- CCR5 (C-C motif chemokine receptor 5)
- IL6 (interleukin 6)
- TNF (tumor necrosis factor)

Identifier: DOID:9368
Parent terms: is a keratitis; is a conjunctivitis
Child terms with annotated genes: keratoconjunctivitis sicca (3)
